Organism: Drosophila melanogaster
Source: Gene Ontology annotations
Aspect: biological process
Evidence codes: IMP mutant phenotype

Genes annotated directly (3):
- Sol1 (Sol1): involved in, IMP PMID:32973097
- Dysb (Dysbindin): involved in, IMP PMID:22049342
- KaiR1D (Kainate-type ionotropic glutamate receptor subunit 1D): involved in, IMP PMID:32973097

Further genes annotated to more specific terms (1):
Rab3GAP1

GO term: positive regulation of synaptic transmission, glutamatergic
Any process that activates, maintains or increases the frequency, rate or extent of glutamatergic synaptic transmission, the process of communication from a neuron to another neuron across a synapse using the neurotransmitter glutamate.
Identifier: GO:0051968
Synonyms: up regulation of synaptic transmission, glutamatergic; up-regulation of synaptic transmission, glutamatergic; upregulation of synaptic transmission, glutamatergic
Parent terms: is a positive regulation of synaptic transmission; is a regulation of synaptic transmission, glutamatergic
Regulates: positively regulates synaptic transmission, glutamatergic
Child terms with annotated genes: positive regulation of glutamate secretion, neurotransmission (3)
